hyp4
Caenorhabditis elegans, Alliance of Genome Resources curated wild-type expression

Cylindrical hypodermal syncytium in head

Identifier: WBbt:0004687
Parent terms: is a hypodermal cell; is a syncytium; part of anterior hypodermis

Genes expressed here (55):
- alr-1 (Homeobox ARX homolog alr-1): (Nematoda Life Stage, in situ reporter) PMID:16055504
- btbd-10 (BTB domain-containing protein): (Nematoda Life Stage, in situ reporter) PMID:11997343
- cdc-42 (Cell division control protein 42 homolog): (Nematoda Life Stage, in situ reporter) PMID:29608564
- ceh-14 (LIM/homeobox protein ceh-14): (Nematoda Life Stage, in situ reporter) PMID:11180807
- ceh-32 (Homeobox protein ceh-32): (Nematoda Life Stage, immunohistochemistry) PMID:11476572
- ceh-43 (Homeobox domain-containing protein;Homeobox protein ceh-43): (Nematoda Life Stage, in situ reporter) PMID:11747075
- cki-1 (Cyclin-dependent kinase inhibitor 1): (Nematoda Life Stage, in situ reporter) PMID:17251264
- clh-1 (CBS domain-containing protein): (Nematoda Life Stage, in situ reporter) PMID:11078724
- cpz-1 (Cathepsin Z-1): (Nematoda Life Stage, in situ reporter) PMID:14630920
- cut-6 (Cuticlin-6): (Nematoda Life Stage, in situ reporter) PMID:12921736
- egl-44 (TEA domain-containing protein;Transcription enhancer factor-like protein egl-44): (Nematoda Life Stage, in situ reporter) PMID:11274062
- elt-3 (Transcription factor elt-3): (Nematoda Life Stage, immunohistochemistry) PMID:10191044
- hbl-1 (C2H2-type domain-containing protein;Hunchback-like protein): (Nematoda Life Stage, in situ reporter) PMID:9917360
- hcp-3 (Histone H3-like centromeric protein hcp-3): (Nematoda Life Stage, in situ reporter) PMID:11997343
- hpl-1 (Chromobox protein homolog hpl-1): (Nematoda Life Stage, in situ reporter) PMID:16905130
- let-7 (ncRNA): (Nematoda Life Stage, in situ reporter) PMID:18981266
- lin-29 (C2H2-type domain-containing protein;Zinc finger transcription factor lin-29): (Nematoda Life Stage, immunohistochemistry) PMID:8756296
- lin-4 (ncRNA): (Nematoda Life Stage, in situ reporter) PMID:18981266
- lon-8 (Protein lon-8): (Nematoda Life Stage, in situ reporter) PMID:17374156
- mec-8 (RRM domain-containing protein): (Nematoda Life Stage, immunohistochemistry) PMID:12397108
- mir-230 (ncRNA): (Nematoda Life Stage, in situ reporter) PMID:18981266
- mir-235 (ncRNA): (Nematoda Life Stage, in situ reporter) PMID:18981266
- mir-237 (ncRNA): (Nematoda Life Stage, in situ reporter) PMID:18981266
- mir-238 (ncRNA): (Nematoda Life Stage, in situ reporter) PMID:18981266
- mir-241 (ncRNA): (Nematoda Life Stage, in situ reporter) PMID:18981266
- mir-35 (ncRNA): (Nematoda Life Stage, in situ reporter) PMID:18981266
- mir-359 (ncRNA): (Nematoda Life Stage, in situ reporter) PMID:18981266
- mir-41 (ncRNA): (Nematoda Life Stage, in situ reporter) PMID:18981266
- mir-42 (ncRNA): (Nematoda Life Stage, in situ reporter) PMID:18981266
- mir-44 (ncRNA): (Nematoda Life Stage, in situ reporter) PMID:18981266
- mir-46 (ncRNA): (Nematoda Life Stage, in situ reporter) PMID:18981266
- mir-47 (ncRNA): (Nematoda Life Stage, in situ reporter) PMID:18981266
- mir-53 (ncRNA): (Nematoda Life Stage, in situ reporter) PMID:18981266
- mir-71 (ncRNA): (Nematoda Life Stage, in situ reporter) PMID:18981266
- mir-785 (ncRNA): (Nematoda Life Stage, in situ reporter) PMID:18981266
- mir-788 (ncRNA): (Nematoda Life Stage, in situ reporter) PMID:18981266
- mir-79 (ncRNA): (Nematoda Life Stage, in situ reporter) PMID:18981266
- mir-84 (ncRNA): (Nematoda Life Stage, in situ reporter) PMID:18981266
- mlt-10 (Molting protein mlt-10): (Nematoda Life Stage, in situ reporter) PMID:20335506; (Nematoda Life Stage, in situ reporter) PMID:16122351
- mlt-7 (Peroxidase mlt-7 light chain): (Nematoda Life Stage, in situ reporter) PMID:19406744
- mlt-8 (uncharacterized protein): (Nematoda Life Stage, in situ reporter) PMID:16122351
- nas-36 (Zinc metalloproteinase nas-36): (Nematoda Life Stage, in situ reporter) PMID:15255192
- nas-37 (Zinc metalloproteinase nas-37): (Nematoda Life Stage, in situ reporter) PMID:15255192
- pax-3 (Paired box protein 3 homolog): (embryo Ce, in situ reporter) PMID:26953187
- pnc-1 (nicotinamidase): (Nematoda Life Stage, in situ reporter) PMID:24753121
- pps-1 (Sulfate adenylyltransferase): (Nematoda Life Stage, in situ reporter) PMID:16497669
- pxf-1 (Rap guanine nucleotide exchange factor;Rap guanine nucleotide exchange factor 2): (Nematoda Life Stage, in situ reporter) PMID:15525675
- qua-1 (Protein qua-1): (Nematoda Life Stage, in situ reporter) PMID:16502424; (Nematoda Life Stage, in situ reporter) PMID:16122351
- rncs-1 (ncRNA): (Nematoda Life Stage, in situ reporter) PMID:18723671
- slt-1 (Slit homolog 1 protein): (Nematoda Life Stage, in situ reporter) PMID:11604136
- smf-3 (NRAMP-like transporter smf-3): (Nematoda Life Stage, in situ reporter) PMID:19924247
- smp-1 (Sema domain-containing protein;Semaphorin-1A): (Nematoda Life Stage, in situ reporter) PMID:11959817
- sur-5 (Acetoacetyl-CoA synthetase): (Nematoda Life Stage, in situ reporter) PMID:9671465
- unc-130 (Forkhead box protein unc-130): (Nematoda Life Stage, immunohistochemistry) PMID:11018015
- vha-17 (V-type proton ATPase subunit e): (Nematoda Life Stage, immunohistochemistry) PMID:15866168
